L3MBTL3 (L3MBTL histone methyl-lysine binding protein 3)
Homo sapiens, ChEA3, GTEx co-expression library

Content: the 300 genes whose expression follows the factor's most closely across GTEx samples

Co-expressed genes (300):
HPS3, PARP11, PCED1B, TRIM38, MED12, SP140L, MANBA, TMEM138, SP100, PCNX1, WASHC4, TMEM35B, SGSH, SLFN12, GNS, MIER1, SLC8B1, CXorf38, IRF2, RNASEL, APOBEC3F, FAS, MR1, RAB8B, DPYD,
HEXA, BTBD19, NADK, TRIM22, ZC3HAV1, RESF1, RILPL2, ADPGK, GMPR2, INVS, RBM43, AKAP10, SNAP23, WIPF1, PARP8, PPP1R18, AKNA, CSGALNACT2, TMEM106A, SP110, STK17B, CEP135, HELQ, CTBS, ARHGEF40,
GIMAP2, HLA-F-AS1, BIN3, TBC1D2B, BTN3A3, ARAP1, ERICH1, TMEM200A, CCDC85C, ALPK1, DOK1, PHF11, PIGB, SDF2, INTS4, SMCHD1, PRKD3, BTN2A1, PSMB8-AS1, CNN2, IKZF1, CASP8, XRN2, STAT5B, IFNAR2,
TCIRG1, BTN2A3P, IFI16, LINC00954, INPP5D, ZNF701, SLC40A1, CREBRF, DDX60L, GNAI2, PLEKHO2, ANXA2R, SIPA1, CCND3, ADGRE5, RABL6, APOBEC3D, ARHGAP25, IL10RA, PTGER2, ZNF641, BST2, ARPC5, PHF12, RRN3P2,
CPNE1, ECE1, THEMIS2, CRTC2, GLMP, TGFB1, GPR65, SOAT1, PTPRC, TPP1, RP2, BTN3A2, FXYD5, CD1D, ATP11C, TRPV2, COX4I1, NSUN3, GLIPR1, FLI1, ZNF136, ZNF75D, JAK3, COBL, CARD8,
DLEU2, FAM111A-DT, PDGFD, STK4, WNK2, ASAP1, CALHM2, KIF21A, ELF4, METTL4, IRAK3, PARVG, RIN3, FCHSD1, LY96, MITD1, RAP1B, C1RL, TRIM5, CGAS, GASK1B, STAT6, FES, PIK3CD, PATL2,
MSL2, HRAS, GHDC, MICB, TENT2, ARHGEF1, ARPC1B, DCP2, NLRC5, ANKRD44, CD37, CYBC1, PIK3R5, SWSAP1, ZNF230, VPS13B, USP15, RARA, ARHGAP4, PCBP1-AS1, HLA-A, ATP8B4, SP3, CEP120, UNC93B1,
CDC42SE1, TSEN34, TRAF3IP3, FAM91A1, HCLS1, TPK1, CKB, APOBEC3C, CYP20A1, ACAP1, SASH3, RAB43, CEP170B, LAPTM5, PPIL4, ST8SIA4, RNF213, NPAT, MBD4, RAB32, P3H1, HLA-F, POU5F1P3, TNFRSF1A, ZMYM5,
ADCY7, PPM1M, MCTP2, TLR6, ARMCX6, ZNFX1, INSYN1, BTN3A1, NR5A1, ARHGAP15, MICAL1, CR1, PTPN22, ARHGAP45, IRAK4, TOM1L2, ADPRM, GBP2, CTSA, PIK3CG, C2CD2, PVT1, MAP3K5, CD53, CMTM7,
DOCK8, STK17A, TOR1A, MSN, TANK, TGIF2, EPN2, TRIM25, DAB2, HTRA2, CARD8-AS1, SELENOF, SDCBP, TYK2, DAXX, FHIP2A, CD302, VAV1, PBX2, POLG2, GDAP2, LYN, CMTM3, TFE3, TXK,
GORAB, PSTPIP2, LSP1, PGAP4, SH3BP5, TRIM21, GSDMD, GMIP, C6orf136, TLR4, NABP1, FERMT3, NECAP2, DOCK2, SLC66A3, SCPEP1, VIM-AS1, MVP, IFITM1, ITGB2-AS1, SRBD1, EMB, NUMB, ATR, TNFSF8,
TBC1D10C, CARD6, PHF21A, RASAL3, MKKS, NRM, CHST11, SLA, CHST14, SUSD1, NMI, MPEG1, GLA, RHOA, HELB, PLEKHA2, MAP3K2, DHX58, SELENOW, ERGIC1, RASA2, CNPY4, TMCO6, MAP3K3, MILR1
